Transcription factor: FBH1 (AT1G35460) (part 1 of 2)
Species: Arabidopsis thaliana
Database: AGRIS AtRegNet

DAP-seq targets, PMID 27203113 (4969):
AT3G54366, QRT2, AT5G10780, SCRL3, NAC045, EXPA6, AT1G72390, AT3G45320, AT4G32765, AT1G51240, EXPB1, RLT2, AT2G03935, AT3G04140, ARF2, AT3G48195, AT3G57930, AT3G13590, AT5G59680, AT3G28193, AT1G11320, AT5G02230, CRD1, AT4G09920, AT5G61090,
CYP78A10, CRK4, AT5G28000, HSFA6B, CFM3B, GAE6, AT4G17616, NAP1;2, SRF3, CAB1, AT1G02290, RABH1e, AT1G80280, PHT1;9, PGA4, AT4G11950, AGD6, HAF01, DAL1, CYP702A1, CLE40, AT1G79529, AT1G57613, MBD9, AT1G68570,
AT5G27290, PI-4KBETA1, AT3G16670, PIP2;8, SLD1, AT5G25265, AT5G23575, AT3G13140, SAG21, AT3G52360, SYP52, AT4G13780, AT4G38120, XTH17, AT1G62935, HB-12, AT5G01215, VSR2, LigB, GASA5, AT2G41840, AT1G05660, AT1G02570, AT3G24850, PAP28,
ATOBGM, AT1G48640, PYRB, AT5G07322, AT3G51370, AT3G05450, AT2G19910, AT1G67430, AT5G51320, AT5G22490, AT1G18735, AT3G53910, GUS3, AT3G56590, SDH5, ORTHL, AT5G14430, AT1G37080, CYP71A23, AT1G16570, AT4G20310, GLTP1, AT1G55820, AT1G63740, AT1G52191,
AT5G11970, AT3G45900, AT3G53850, GLYI7, AT1G46984, KRP6, SIM, JOSL, AT2G06810, ABCG33, AT5G22820, AT2G15780, CKL13, AT2G41473, AT1G11410, AT1G15770, AT4G31350, AT5G66340, AT3G30722, AT3G11780, AT5G40130, AT3G09570, AT4G37235, AT1G09010, AT2G25310,
AT5G61140, AT4G21363, AT3G20010, RBL7, AT1G61890, MDAR6, AT3G17190, AT5G10570, GOX3, AT1G54095, AT2G25720, ABCC12, AT1G47520, GRF3, AT5G54585, AT5G60160, AT4G11175, AT3G03852, AT1G02770, GPX2, AT5G60170, bZIP70, AT3G49210, AT3G58260, AT3G26486,
AT4G15270, GCS1, STZ, AT1G52060, AT3G05193, AT5G28930, MBD10, PRP40B, AT1G28410, BXL2, AT1G06550, AT1G34360, AT5G24130, AT4G10740, AT5G08450, AT2G11940, LPA2, ADF4, TT10, AT5G48430, AT1G19110, AT1G29630, AT1G26730, AT1G60160, AT4G07666,
ELF8, LDA, AT5G16470, HSI2, AT2G07700, AT1G21320, YUC2, CAF2, AT1G52930, SDG2, AT3G56750, AT1G05835, AT5G55720, AT1G72760, AT1G11482, KICP-02, CYP718, AT5G25280, ATPXG2, ABCC5, AT3G55550, AT5G14020, PHT2;1, NAI2, AT1G17820,
CDC45, MYB94, AT3G51950, AT2G21340, IBM1, AT2G20298, AT5G59960, AT4G04293, CYP89A7, AT5G05795, RALF1, AT3G62780, FAD6, CLC-A, VIM5, IAA11, AT4G25800, pde194, AT2G33260, ROP1, AT4G01355, SCR, AT5G03620, VPS20.1, ACBP5,
AT3G49070, AT3G56130, UMAMIT14, AT5G28500, AT2G42360, AT5G20090, AT5G45480, CIPK25, AT4G20350, scpl36, AT5G16130, AT4G21060, AT1G15772, SVB, CRK41, AT5G24350, AT3G51171, AT1G70250, AT2G42520, ENODL16, AT3G09510, JAR1, HAG1, JAZ6, RDR2,
AT3G62499, AT1G77093, Plsp2A, UGE5, SAP10, AT5G13500, CT-BMY, AT1G40089, emb1974, AT1G31100, AT5G18720, AT1G54500, AT1G55340, AT5G40100, IQD23, AGP40, AT1G33510, AT1G10810, AT5G58390, AT4G02340, AT3G50200, AT2G18360, AT3G17750, BOP1, AT1G25550,
AT5G41540, AT1G50020, POLA2, ATR2, AT4G04402, AT5G59330, AT3G25014, AT3G15180, AT5G57130, AT1G69325, AT2G44175, AT3G44100, AT4G30180, ML3, GSTL2, AAP3, RLP56, AT3G05910, CRF4, AT3G48980, AT3G17890, DOF4.3, ERD1, HVA22F, AT3G21670,
AGL26, MIR824, AT4G31000, HEN2, SNAP29, AT3G01472, AT1G63040, AT4G15930, AT5G26840, AT1G15175, AT5G52790, FT, TOR, AT1G35660, AT2G25370, AT5G63710, SVL5, AT5G17380, SNF4, RVE1, ATAF2, AT4G16180, AT4G09090, AT1G24010, TEM1,
AT2G38480, AT5G46950, BON2, AT5G50450, XYL4, ESL1, AT5G23870, AT3G05860, TBL4, AT3G16800, AT1G78030, RPS6, AT3G18580, YUC1, AT3G24450, SDG29, RKL1, XIH, AT3G16510, AT1G61260, CCR2, AFB2, AT4G04600, SQE2, MIR169b,
AT5G27900, AT4G23420, AT3G05165, AT5G28210, AT1G47595, AT3G48760, AT1G02660, FH8, LHCB2.3, ZAC, AT5G44310, AT5G60280, AT4G38215, AT1G67120, AT5G38570, CPK32, AT2G45120, AT4G38780, AT2G47970, G-TMT, AT1G64250, AT3G11760, AT3G59390, AT4G09520, RSW10,
AT4G18340, AT1G61795, emb1379, GATL3, BRG2, EHD1, RLP21, TPPG, SBT4.12, UBC23, GGPS3, ACT12, AT4G12735, AT1G55546, AT1G55950, AT3G15160, AT5G42440, HXK3, AT5G61190, AT5G64170, GA2, AT5G36230, SIR, PGL5, AT4G29090,
HIT1, AT5G01760, AT2G39210, MET1, RALFL14, PI4K GAMMA 1, AT1G43835, AT1G21340, CIPK15, RLP6, AT4G04745, BMY3, AT1G60180, TINY2, DPB2, AT1G17780, AT5G37530, AT2G42860, AT3G62620, AT5G06270, NIA2, AT5G57210, CLASP, RTFL15, TMAC2,
AT3G43970, AT5G40070, AT1G10750, AT5G10110, GAUT2, AT5G40270, AT4G14165, AT1G44160, AT2G35738, JAZ4, AT3G42650, AT4G29630, AT1G51805, SDE3, AT1G48750, AT4G39550, SAY1, AT5G06060, ERD3, HSP81-2, EIN2, FIM1, AT1G53420, AT1G78750, AT1G44070,
AT1G33880, BBX14, ABCG24, VAR2, RXF26, AT3G08490, TROL, CYSC1, PSAT1, AT3G58877, AT5G53740, BRG3, EME1A, LSM6B, AT5G65180, AT2G03240, LSH10, 4CL5, AT4G18250, AT2G45020, AT1G22610, AT4G18820, AT3G53550, EPR1, AAP5,
AT5G38680, AT1G19390, AT5G51420, AT4G39600, AT4G40030, GLR3.4, AT4G06658, AT3G52530, AT1G30473, AT2G05500, AT3G59570, AT1G35430, RSY3, ACLB-1, AT5G28897, PFK5, KAC1, AT2G23690, AT4G30900, AT1G01670, PTAC16, AT4G04200, ULP1B, AT4G00560, PRA1.H,
AT3G13594, LTO1, IAA28, AT1G23240, AT5G48510, ATS2, AT2G28460, AT1G44180, AT5G19875, GATA27, AT1G70680, AT4G21437, AT1G61750, AT4G39270, PSK3, AT1G49610, AT3G56275, DDB1B, ET2, EDA6, AT1G74360, CHUP1, AT2G16050, AT1G20967, TPL,
AT3G26235, FMO GS-OX1, AT5G35732, RPT5A, AT2G10450, AT3G03940, AT1G65481, FTSH12, AT5G52150, AT1G66440, AT1G34350, RABH1c, AT4G21870, AT1G19540, AT5G04235, AT1G14500, AT1G13195, DIN10, COQ3, STOMAGEN, AT1G21540, AT3G62930, AT4G20230, AT5G22160, VIP4,
eIFiso4G1, AT2G40050, AT3G56410, UGT76E12, AT1G45246, AT1G15450, MBD7, AT2G19582, GT18, AT3G26700, AT3G04830, AT2G33490, AT3G11860, AT1G33900, AT2G17600, RD21A, ERDL6, AT1G51210, MEE22, MBD02, AT5G23360, AT1G21475, SK5, AT5G37490, AT3G60810,
OFP8, ETP2, SIEL, RTFL16, AT3G44450, AT4G01535, KUP7, SK32, WTF9, TPR7, PLP8, AT1G18910, AT1G44000, ATMIN7, AT4G37445, MEE26, AT2G45810, AT2G37820, AT3G60800, AT3G58390, ATG8E, IDH1, AT3G21338, ERMO2, AT3G05425,
AR401, AT1G67855, AT4G09040, AT1G77525, NLP7, AT1G26762, AT4G35905, AT2G34020, NAC058, DER1, EXO84B, AT4G18540, EIR1, AT2G28780, AT1G67328, AT1G03100, DMC1, GIK, AT3G29153, AT3G09750, AT2G24696, AT5G35450, BCS1, AT4G22360, AT3G43250,
NDL3, ALC, HXK2, AT4G02820, UBA1A, AT4G26600, AT5G37450, AGD4, ARI6, AT3G13010, AT3G52490, AT5G49900, AT4G27290, MIR167b, ERF-1, PP2C52, SD1-29, FIP1[V], AT1G78260, LOL1, EDF3, AT4G23510, RAN4, AT1G04040, SDIR1,
AT4G38900, AT3G11770, HAP6, AT3G05190, RNR1, AT5G40680, LTP, FBA1, AT4G37900, EXPA9, WIP2, AT5G38096, WAK2, J8, AT1G07550, PLDP2, AT4G16770, AT1G48810, AT4G32290, AT4G40000, AT3G55490, WOX12, AT4G23680, AT1G52660, AT3G02242,
AT1G68260, AT5G07475, TIP1, AT5G56730, ATARCA, AT1G27160, AT1G43910, AT2G21500, VPS11, FAD8, ALPHA DOX2, AT1G22067, AT2G20830, UVI4, AT4G05494, MAP70-3, GPAT5, AT1G37070, AT5G67350, AT3G13404, MGP2, CBSX5, MIR399f, AT2G34000, TUA4,
AT1G01800, AT5G58750, SERK1, ATERDJ3B, SUC5, RHS16, AT5G07730, AT1G23100, PAB5, AT2G42300, NRPB3, ckl10, AT5G60430, LSU2, AT1G64450, AT2G37730, ARV2, XRI1, AT2G07360, ESR1, BUB3.2, PAL1, MKK9, PLDDELTA, AT4G33930,
AT2G07730, AT4G04972, AT5G40600, PHE1, AT4G15563, EOL1, SRF1, AT1G29020, CCA1, AT3G01190, AT5G02830, AT2G41830, AT2G20720, AT3G13480, PYL6, AT1G30200, AT1G76190, AT3G26820, SAR1, TOC33, AT2G29290, TPS5, GYRB1, AT1G16790, AT1G30470,
AT5G22430, AT2G02660, AT5G49710, AT2G46300, NMT1, SUE4, AT5G17010, PTR3, RUS3, AT1G72430, AT1G01300, AT3G06070, AT5G58110, PPDK, BCDH BETA1, AT1G73240, AT1G12500, RBX1, AT5G40810, PAP12, SUS4, FIB4, AT4G39320, AT5G48530, AT3G18845,
AT3G57460, AT1G78095, BON3, GAPB, AT1G29060, AT4G10370, AT5G47830, AT5G38670, AT2G31240, AT5G61590, AT4G12050, SCL8, AT1G26916, AT2G41190, PRP40A, CYCD1;1, FBA2, BHLH32, AT5G47380, AT4G19420, AT3G01860, ABC4, ILR2, AT1G17430, AT5G56520,
PAA2, BCA6, AT1G53770, AT5G65500, NOF1, AT2G03230, AT1G29290, AT3G07280, AT5G11475, AT5G47420, OLEO4, RABA1i, RGLG3, NIA1, TRE1, AT1G70480, AT3G55020, AT1G16550, PDIL5-4, MYB120, AT5G08305, AT1G06750, PGR7, AT2G01370, AT1G19840,
AT1G27820, YLS2, ARR11, AT2G30120, AT5G19680, GL3, MYB34, ARI5, AT3G23720, UMAMIT3, AT2G35387, CRT3, AT4G17245, AT2G07170, AT1G16916, AT4G06748, AT2G23870, AT1G07520, WIT2, AT3G21540, PERK14, AT1G04300, AT4G24204, AT1G51550, AT5G11070,
AT3G44970, AT5G11910, AT1G66940, AT1G45332, AT2G16870, AT1G51270, AT4G00890, KAK, LBD38, HINT4, AL1, AT3G43230, AT1G35130, AT1G15540, NEK3, AAP6, AUR1, CYP702A2, WOX11, CLC-B, AT1G07705, NIMIN1, PP2CA, AT4G25930, AT1G69520,
AT4G02660, SAPX, AT1G55410, PMAT2, AT5G22200, AT5G48470, AT5G28468, UND, MIRO2, AT1G44224, STP14, RBOHD, AT5G53070, RPL9, ACBP6, AT3G43825, HO3, PLSP1, TAP46, AT2G44735, AT1G02630, AT5G42280, AT1G66430, AT2G36835, ENODL9,
AT1G41875, AT3G58360, AT3G23160, CPK21, KAT5, AT3G23700, AT4G06546, CNGC14, CNX7, FLS2, ASP2, AT3G50400, AT5G38700, AT2G42910, AT3G53190, HAC4, AT5G27043, NCED3, MDAR4, AT2G19870, AT3G51180, UNE1, AT2G45434, BON1, AT3G17620,
AT4G19510, AT3G14320, MIR156e, RPA70C, AT2G32170, AT5G13140, AT4G13600, GAUT11, AT5G20640, EMB2795, RR12, AT3G20920, AT1G74910, AT3G48400, AT5G22080, alpha-ADR, AT3G47890, AT5G45510, AT2G33160, AT3G07230, HAM4, PFK2, AT4G30975, CYP96A1, AT3G55605,
ACA10, AT5G62300, AT4G30820, AT1G53690, AT2G04380, AT1G17790, AT2G37510, AT1G07870, AT3G58940, AT1G53070, AT2G44010, AT4G13690, AT3G28020, AT3G46186, AT3G45620, AT2G42180, AT5G14900, RRA3, CYP78A5, RAP, SEC1A, LRX2, PAO1, BGAL17, AT4G16024,
AT1G07175, AT3G05230, AT5G06930, ABCF5, PFA-DSP1, WNK4, ZAP1, AT5G47130, AT5G45500, AT5G43196, AT2G18735, AT1G34046, BZIP9, TRM82, AT1G80510, AT2G33010, DRIP2, AT5G48560, AT4G32030, AT3G02530, SEP2, AT1G46552, LCR83, AT4G10520, AT2G05786,
AT3G14170, CIPK22, AT4G23380, MDO1, AT3G11870, AT3G07010, AT1G53340, PP2C74, AT4G08033, AT1G29110, AT1G30690, AT2G44300, AT4G13620, AT5G13917, AT2G21850, AT5G27850, AT5G40900, AT1G28810, GPAT6, AT1G23620, AT1G23724, AUG6, AT2G37070, AT5G35930, CSLA11,
AT5G26850, AT1G30700, AT5G41170, AT2G18240, MYB121, MSH6, RE2, DEG7, PAL2, AT3G15420, AT2G24990, LHB1B1, AT4G26960, AT5G25970, AT1G31175, AT4G26240, AT4G11800, AT5G03120, AT5G48220, SWN, AT4G27657, AT4G40050, AT5G17830, AT5G46890, AT5G42930,
AT1G44941, AT1G56350, EFE, AT2G03990, AT4G24880, AT2G43261, TOPP5, AT1G80470, bHLH38, AT4G38760, WRKY60, AT2G42470, PS1, IREG3, GSTF2, AT2G24761, MYB26, CYS1, AT1G30250, AT5G62623, GUN5, AT2G26800, RSZ22, LTP12, BGAL8,
AT1G23700, AT3G03360, AT1G35270, AT1G66760, MYB108, AT1G12100, BGLU40, AT4G32990, AT2G47880, AT1G70782, AT3G59000, AT1G15890, AT4G32750, SUVH6, AT4G17100, AT1G11185, AT5G61370, RAPTOR1, AT4G11340, AT3G18150, AT1G28610, EMB140, AT1G05930, AT1G70040, CML23,
UBC17, CYP78A8, CMT3, TIFY10B, BGAL1, AT2G17000, ITPK1, LCR5, ABCB21, AT3G17720, AT3G62190, AT3G12620, bZIP3, AT5G38565, PP2-A5, SCL5, LAC10, AT1G16650, AT3G13240, CMPG1, AT1G20950, AT5G15400, AT5G03360, AT1G09157, AT2G28590,
AT5G15690, AT5G29635, AT1G74290, AT5G48730, ADCL, AT4G28070, AT4G35987, AT3G55700, AT5G25210, EXPA17, AT1G64910, AT3G50651, AT4G25030, GME, AT5G60590, EDA32, HDA18, AT2G16690, AT5G42320, RWA1, AT4G17140, AT4G34065, AT2G15900, AT5G19030, AT3G11280,
AT3G11420, DOF1, AT5G06630, ECH2, SUV2, AAO2, AT2G46810, ACR3, AT3G14100, AT1G06590, AT5G03285, AT2G36930, AT3G26490, AT1G05910, ABCB11, PSBP-2, AT5G33715, AT1G66220, AT4G23432, AT1G27170, AT1G28120, AT2G39795, SRF7, GAD2, AT5G07670,
AT2G39670, HEME2, AT1G73890, HO4, AT3G17570, AT1G75570, AT5G44585, AT1G50980, AT5G25800, AT1G74150, GATL2, AT5G43745, AT5G10420, AT3G56290, SPP1, AT2G23780, AT1G64270, VHA-A1, NTMC2T6.2, AT1G66173, AT2G22370, AT1G49200, AT4G15160, AT1G35435, LURE1.2,
ZIP5, AT5G41310, ftsh7, AT2G26920, AT3G44850, UBC36, COL1, DUR, AT2G37680, AT5G41505, AT2G11690, DMS11, DGK4, AT1G21560, AT3G01130, AT1G07440, AT5G44920, AT5G18970, GLYR2, AT1G64628, AT4G33780, AT1G22180, CENP-C, ERF15, SK42,
AT3G11690, ATCTH, AT1G54450, AT5G10040, AT3G05975, UMAMIT10, AT5G33257, AT5G28800, AT1G28530, AT1G11270, AT3G10030, NOI, AT2G24330, AT1G05136, AT2G17170, ABO6, AT1G64430, AT5G54450, AT1G30475, AT3G14890, AT3G15356, FAD3, HISN5B, AT5G10970, AT5G10530,
AT3G59068, TRM27, SWI3B, AT3G59350, VIIIB, EIF2, AT5G17760, AT5G58400, AT1G76820, AT3G29265, AT2G44330, ATMYC1, AT3G15590, AT5G31412, AT5G18330, AT3G04040, AT1G11175, NEK2, BETA-TIP, AIR3, AT2G36810, AT5G66000, bZIP19, AT1G67950, TI2,
OS9, AT3G11964, UVH3, MEE39, AT4G36925, AT1G12015, VHA-E3, IMPA-7, ARFB1C, PHOT1, AT1G50070, MIR399b, AT1G56520, AT1G54650, SCPL45, DEL2, AGP16, LARP6b, AT4G33585, EMB3136, AT1G20550, HMT2, AT1G67200, DRG1, AT1G80940,
AT1G53610, SUVH7, AT5G19510, mtHsc70-1, AT3G04050, PEX11E, MIR395d, ZAT11, ALY1, AT1G11120, AT2G40008, AT3G18860, MLO10, AT4G09560, AT1G74790, AT4G16330, CHX17, ABCG26, AT3G55470, HK2, CYP72A14, AT1G54217, AT4G14548, AT5G54790, TUB4,
HB40, EDS16, AT5G48740, AT1G24160, BSU1, ABCG23, PUM11, AT1G76360, AT3G10580, AT5G23610, WRKY36, CDKD1;1, PIF3, AT4G16105, IRE, AT3G13930, AT2G30630, GLT1, BI1, AT1G70620, ABCG29, AT2G32970, AT4G39700, SnRK1.3, AT2G13116,
AT5G15581, AT2G32050, AT3G63095, AT4G23540, AT3G57785, AT3G59230, AT1G49010, AT1G63560, AT1G31080, GLP4, AT1G74240, SCL3, TSD2, ATCHX1, TAG1, AT3G01790, AT5G06020, GUS2, AT2G25730, AT4G37570, AT1G52470, AST91, CRK7, AT2G44500, AT1G23149,
AT1G76350, MORF4, VAMP727, CIPK21, AT2G03010, AT2G05250, IMPA-5, AT2G34360, AT1G14820, AT2G02670, AT5G54215, AT5G38780, AT4G19410, AT5G61560, AATP1, AT2G24165, EPF1, CAC2, AT5G05050, TLP11, AT5G49640, SEP1, AT1G36078, PDLP4, AT2G37600,
AT3G54040, NAR1, TCP10, ARF17, AT3G62110, RRC1, NPY3, B ALPHA, AT1G64210, AT2G20784, SPPL5, AT2G38250, GTE8, AT1G49032, SMC2, scpl31, AT1G15125, AT1G71450, RPN8A, YAB5, LURP1, AT3G13740, AT3G16060, OCT3, AT3G05100,
AT1G56680, AT1G69050, AT1G52211, SPS2F, HB22, AT2G09830, AT5G11650, AT5G35605, CYCP4;1, AT1G18830, FBH1, AT2G23040, OCT1, LHY, PRP40C, PWP2, SHM7, ADF3, AT2G17150, PP2-A4, ABCA10, GLR2.8, AT1G37100, AT3G51190, AT1G75880,
AT5G47610, WOX10, NAC2, AT1G78280, DIR1, HB17, UVI4-LIKE, AT3G46875, NF-YA10, CAX4, AT1G26370, AT5G67290, AT5G53360, AT3G29618, ATG18C, ARGOS, AT1G53705, MYB112, AT5G23510, THAS1, AT1G53180, AT5G28170, NVL, AT3G14220, AT1G30140,
AT2G38870, AT2G46670, AT2G36261, AT3G05160, AGL46, AT3G28420, AT2G24390, AT1G52190, AT4G12870, AT3G19890, AT2G19160, AT2G47560, AT5G61835, AT5G28700, AT5G01030, AT4G31351, RPS2, AT5G43740, CLT1, CLPB4, C/VIF2, EER5, AT1G55530, AT1G06980, AT2G38410,
AT1G05270, AT3G23085, AT4G17700, AT4G39150, AT2G07687, ChiC, MYB97, AT5G65860, NPY5, ATERDJ3A, AT5G59410, AT4G21745, AT2G31130, AT5G18340, AT5G37050, AT3G14981, LHT1, CRK1, AT4G36860, CGR3, AT1G60700, U49.1, AT5G56220, AT5G11090, SRF8,
CEL5, PUB25, RL2, FD, AT3G16280, PUP7, BOR5, AT5G17720, VHA-A3, NRB4, SHV2, AT1G31250, WAG2, RAP2.2, KAT1, AT5G12043, AT5G53440, AT3G50620, AT1G80000, AT5G18460, AT5G66800, GSH2, OBP2, AT3G10430, AT2G24960,
AT1G15370, CKX5, AT4G21880, AT5G40450, AT1G07330, LACS1, AT1G55240, PDE329, AT3G07195, AT5G58575, CHLM, GAMT2, ABO3, AT4G21260, SWEET14, DA1, AT1G07920, AT1G52120, AT5G20310, EC1.1, GLR2, BS1, AT2G01820, AT4G34180, AT4G15830,
CLPB2, RBL, AT2G45730, AT4G16530, AT2G16668, AT1G47380, AT4G21213, VRN2, AT1G03150, AT5G50860, ELF5A-1, AT4G17200, RAC3, AT2G23090, AT1G44130, AT2G35430, AT1G71690, RHF2A, AT2G45530, MPI7, AT5G10235, AT3G05510, MEF22, OPT6, TED4,
LSH6, UBP6, AT1G03365, AT3G02620, AT4G06556, SPA3, RGTB1, RGXT2, AT3G43670, AT3G29772, AT4G39380, AT4G12423, AT5G16235, Tic20-I, NAC053, AT1G58130, AT3G13672, emb1703, AT1G29090, AT5G40300, LHT7, AT5G15853, AT5G41800, GSTL1, AT3G50590,
AT4G18692, AT3G24680, AT3G49000, TUB1, AT2G28200, AT5G02460, AT3G21690, PP2A-1, AT5G35740, HB5, AT1G29010, SBP2, AT1G56390, AT3G55646, AT3G63380, AT2G43137, PRS2, BRU6, AT4G28920, MYB4, AT2G45695, AAO3, AT3G15935, AT5G52882, PGSIP3,
ARC6, AT3G08790, AT5G61605, AT2G45100, AT5G15420, AT3G61280, AT4G30630, FMO, AT5G56310, AT1G67050, AT3G18779, RPK2, AT4G28900, AT4G34215, AT3G60318, AT2G30660, DCAF1, APRL6, KEA6, AT1G76240, AT3G26265, TRM4, AT5G29613, RLP30, AT3G27480,
AT4G10190, AT1G42440, AT2G24420, SULTR1;2, AT4G24060, AT2G34950, AT1G14430, GASA6, PTAC18, AT5G49140, AT3G52320, Cpn60beta4, AT3G56900, AT5G52740, TPR12, AT3G05900, AT1G09900, MYB104, BIG, CDC20.5, AT4G30993, IRE1A, AT5G05060, GRF8, RIF10,
AT5G41590, AT3G62200, AT5G32436, EMB2453, AT1G22510, B120, IDH2, AT1G36710, AGL12, AT5G49850, AT5G35860, AT2G21420, AT1G50210, AT3G59450, AT4G15096, AT5G52660, ATGRIP, UTR1, AT5G35800, AT1G13510, PDF1.5, AT5G39024, AT1G08950, GSTF3, AT3G30214,
AT3G01230, AT5G37690, AT5G01720, AT5G19940, AT1G03040, AT1G14710, AT1G10050, AT3G45160, HSFA3, ZW2, AT5G11020, IDA, AT1G02890, AT1G31540, KIN10, AT2G36650, AT3G59270, AT5G49220, SFGH, AT5G39350, AT2G38240, AT1G26580, YUC4, AT2G38465, AT1G50650,
AT3G59190, AT2G21830, ZFP5, AT1G20120, AT5G11550, AT1G32720, AT1G31550, AT5G46190, AT1G77855, CRK5, AT2G40430, AT5G48175, AT5G52020, AT1G28350, AT1G30920, PME61, AT2G44280, MAF5, VEL2, AT1G56660, AT2G28960, AT2G25560, AT3G43359, IMS1, MSS3,
CAS1, CCD1, AT3G60328, TRM12, AT2G20500, AT4G26810, AT5G45850, AT3G49160, NRAMP6, PUB23, AT1G53220, AT5G38750, CRCK1, AT1G26270, KNAT6, MYB29, AT2G19230, VGT1, AT1G11630, AT5G44000, AT2G18938, AT2G01900, AT3G51330, GH9C3, AT4G16162,
AT1G22010, AT1G06610, AT1G07560, ECA3, CAMS1, ACR4, AT5G48060, AUF2, ABC1, AT1G66930, AT5G14850, MIR157a, AT1G48325, HCA2, AT3G08980, AT4G01890, AT1G29310, SDP1-LIKE, AT3G12030, CAP1, AT5G16360, AT5G10290, emb2076, AT2G41130, AT3G21590,
CNX2, AT2G47115, NET1A, AT4G18380, AT1G60760, AT4G32630, BASL, GH9B17, AT1G69730, AT3G32023, AT5G03380, AT3G28650, ACA4, AT2G13542, AT5G54370, GPAT1, LZF1, ckl12, WNK10, AT5G11000, AT4G15990, AT1G76510, AT1G01260, AT1G78995, AT1G56480,
AT1G05040, CRK27, AT1G18700, AP4.3A, MIR172a, AT1G16680, AT1G55380, AT5G46130, AT2G45700, AT1G09580, BIR1, AT4G29050, AT2G16290, TLP7, AT3G21900, WRKY30, MIR863, AT3G23175, AT5G40490, AT1G48090, AT3G19400, AT5G19500, PPH, NRPD7, SAD2,
AT1G34050, AT5G31804, AT4G38500, AT3G26080, PRK6, AT2G22120, AT5G65480, AT1G60590, PDF1.2c, ACR10, AT4G36105, SYP125, HEC3, AT5G59170, MSRB9, PP2-A14, AT5G47730, AT1G77682, AGG2, CSLA02, AT3G46904, AT3G24465, TBL13, AT1G10650, AT2G05915,
AT5G53570, XTR6, AT4G14746, GTR1, AT5G49760, AT4G13611, AT4G21366, AT1G12530, TRM10, AUX1, AT1G68770, AT5G58100, VND1, AT5G26622, AT5G45730, PIFI, AT5G04380, AT3G05620, CYCD4;1, AT3G03550, DME, AT1G31440, DML2, TIM9, AT4G12070,
AT3G52920, ABCA1, AT5G49060, AT1G33055, G2484-1, P5CR, AT1G17400, RCAR3, AT1G61000, ML4, PFD1, GLR3.5, BOR1, MIR158b, NRPC2, AT3G48185, AT1G64260, AT2G16670, AT5G41710, AT1G27580, AT1G21010, AT4G03420, AT2G38970, AT1G19010, CASP5,
AT1G11820, TRM15, GH9B1, AT4G14970, AT2G14600, LRL2, AT1G55440, XBAT35, AT5G52975, AT3G27120, WDR55, AT2G24030, LCR29, AT1G62600, AT2G14095, AT1G67340, AT1G10090, AT1G44835, AT5G61670, TET10, AT5G14110, CSLE1, YSL1, AT2G28620, AT1G18810,
AT1G49920, AT4G20920, AT2G28010, AT4G11040, DGK2, AT3G20720, GTB1, AT1G72160, AT2G42970, NAC096, AT-HSFB2B, AT4G22940, CGA1, SPD1, AGL42, NPQ4, AT1G67785, AT3G55710, AT2G25735, AT2G02770, AT3G54925, AT2G29590, MLO2, AT1G52840, ATK2,
AT1G26558, AT1G05950, CKB4, AT4G32670, MC9, AT5G42940, AT2G30032, AT4G01455, AT3G17500, AT5G14160, AT2G16365, NPC6, AT4G39560, AT4G22280, AT3G58000, AT1G15940, AT2G29210, AT2G06830, AT5G45905, AT5G04710, NHX3, AT3G23245, ATN1, AT1G21990, AT4G15640,
ABCG42, AT4G18060, AT5G42955, AT1G19830, AT5G65015, AT1G63250, RH20, HHP3, AT5G47430, AT5G17970, AT3G55640, AT1G10390, AT1G69210, AT3G24780, AT1G07280, RPA70D, AT3G16020, AT2G22807, ROF1, AT4G27900, AT1G77060, AT4G32640, SVL2, ANN6, PLC1,
AT3G12340, AT5G65650, AT4G02480, AT5G22440, AT1G63140, AT2G03460, AT5G18630, AT1G68490, AT5G45275, AT5G42965, AT1G19860, AT2G37800, ATS1, AT2G36970, HOL1, AT2G13350, AT1G09230, AT1G77340, AT5G48130, AT2G32560, DVL21, SLK3, AT3G58430, RD21B, AT3G44050,
SWI1, APT5, AT1G58040, AT3G14840, AT4G25235, AT5G08520, AT3G28040, AT4G16460, AT3G42316, AT4G27620, AT1G36730, CYP94D1, AT5G05280, AT1G16515, TRFL2, AT5G18500, APRR6, AT3G08650, PIE1, NUDX25, ABR1, AT1G68585, AT1G06710, AT5G01470, MAPKKK20,
MYB3, AT1G56605, SCY1, AT1G28840, AT3G28230, FWA, AT3G19200, EDM2, AT3G12020, AT4G09690, AT5G35430, AT2G36090, AT1G25370, STRS1, MIR862, AT1G11145, AT2G39260, AT2G27410, AT1G15860, AT4G20200, AT1G33790, AT5G17070, NDPK2, PWD, AT2G33350,
IQD22, AT5G52450, CRF3, AT1G48550, AT1G06560, LHCB4.1, scpl14, EXLB1, PETC, IREG1, PDF1, NAC100, AT3G58410, AT3G02480, AT4G13130, CYP72C1, AT4G19633, AT4G29440, DML1, PI-4KBETA2, COL2, PSBP-1, CDC20.1, AT2G22122, AT3G54250,
OTP81, AT5G64820, AT1G29179, DJ1B, AGL71, AT4G13330, AT3G50350, AT4G09965, CML38, NIP2;1, AT1G68380, AT5G50175, AT1G52860, RBR1, AT1G13730, AT1G64240, AT4G13190, PG1, MEE55, AT5G11570, AT3G17480, AT1G34320, SBP3, PAO4, AT1G02228,
AT2G44630, BLH6, AT3G13061, BOU, AT1G29640, JAL31, AT5G57391, AT4G22592, AT4G04340, PIF7, FAS1, AT5G58375, TPR13, SPPL3, DAR4, ABCB7, 5PTASE13, AT1G12670, AT1G33780, AT1G24290, RPS1, AT2G43630, AT1G49570, HKL3, EMB2296,
AT3G09850, AT2G14378, AT1G57770, SOL1, PSAE-1, DRP4A, AT1G78150, PHR2, AT3G53810, AT2G43500, VLN2, WAK3, AT4G24050, SFR2, AFH1, AT1G47810, AT5G47920, ABCI11, MIR166g, CYP705A24, SEX1, FUC95A, AT5G06430, AXS2, AT4G24805,
CHR18, AT3G19430, MAT3, PYL1, AT1G79740, AT1G27660, NF-YA7, HSL1, AT3G32050, AT5G49110, CRLK1, AG, AT2G25460, ZFP1, RGLG1, AT2G02440, AT3G01690, AT2G03740, AT3G60920, HB26, TTN7, TPS2, AT4G28890, AT3G03400, ER,
AT1G09710, NAC048, ROPGEF3, AT1G08530, AT5G28523, LATE, AT5G67550, AT2G22335, AT4G09012, AT5G26600, AT4G24600, AT4G19820, NRPD4, XTH32, PHT1;4, AT1G35710, CPD, CTEXP, MEE59, PLDGAMMA1, RABA1g, ACL5, MAD1, AT1G65270, AT4G30310,
CIPK4, AT5G17960, SIP3, AT1G68935, scpl38, PIP5K3, BGAL14, RLP7, AT1G77670, GC1, VEL1, AT3G06530, AT3G21351, AT4G19570, AT2G26790, AT3G60760, CYP71B18, PMT6, GATA29, AT4G33040, AT5G61450, PDE338, PUB15, AT1G19835, AT5G52580,
AT1G49220, JMJ18, AT3G45450, AT3G47110, AT3G20260, AT2G14900, AT5G03700, BCAT4, AT1G08035, PFD5, RAP2.7, AT5G44569, KAN, AOP3, IRX14, AT1G04210, AT2G03100, AGL41, ARI10, ICDH, FU, AT5G50020, TBL28, PRMT4A, NRPE7,
PIP5K6, AT1G46912, AAE14, AT3G11600, MES10, AT1G18610, AT1G68390, AT5G57960, KNAT1, GGT2, PAS1, AT1G22570, LLG3, AT4G09450, AT5G04320, AT3G46410, FZR2, AT5G47390, POP2, AT1G61840, AT2G28755, AT1G66475, TH8, AT1G24050, AT3G27800,
AT5G51470, AT5G37210, RID3, AT1G20460, AT5G15000, AT5G35336, AT1G19400, NRT1.7, AT5G49560, AT3G62060, PLL5, AT3G57965, ALDH2C4, AT2G01300, AT5G51280, NAT7, AT5G53840, FKBP13, AT5G44572, PYL5, AT5G28497, ACL, AT4G35980, AT1G77250, AT1G17390,
SFH3, AT5G51950, MAPKKK19, AGP5, AT4G02360, AT1G10150, AT1G80120, AT5G15790, AT4G22660, AT1G53325, AT2G35590, AT2G47830, DRP4B, AT2G31220, AT3G16350, EXO70F1, GAPCP-2, AT1G68500, AT5G52901, AT3G42460, AT4G33080, AUG7, AT2G17280, AT2G02720, AT5G43240,
AT4G31340, bZIP75, AT5G04420, AT5G63900, RLP13, AGL18, AT3G49880, AT5G28929, AT1G03370, GAUT13, AT1G19230, AT2G22820, RALFL27, AT3G50640, AT4G08695, AT5G36300, BRCA2(IV), PUP2, AT3G27910, AT2G26110, AT2G35612, DIS2, AT4G23740, AT1G60783, EMB2768,
AT1G70130, AT1G77880, IMPA-1, AT4G25730, AT4G06744, AT1G48080, AT5G51055, AT4G02655, AT5G20790, AT1G52430, AT5G20400, AT5G61100, OLEO3, ICS2, CYP703A2, AT4G21065, AT5G65910, AT5G36903, AT5G55770, AT1G42470, THO2, AT1G50590, AT5G63390, NEK1, AT5G18450,
PIP5K4, AT3G29768, AT5G59460, ALDH3F1, PSKR1, AT4G28240, EIN4, MCM3, ARPC3, AT2G30940, AT3G03590, AT3G62360, AT3G31023, AT5G27470, EDA5, Cand7, AT5G45220, AT1G21050, AT3G20030, AT1G35700, AGL20, AT1G73970, NIP5;1, AGY1, FRS9,
AME3, PMR6, NDB1, AT5G49320, KUP5, AT3G53830, AT3G59440, AT4G11180, AT5G39330, AT1G63240, ZF3, AT1G80530, AT3G02060, TOPP8, AT1G26460, AT2G14060, AT1G61390, AT3G57770, AT3G06210, AT3G43146, AT4G29790, AT3G13820, COR47, AT3G21937, AT2G19390
